# Oligodactyly

Organism: Homo sapiens
Source: Human Phenotype Ontology gene annotations

A developmental defect resulting in the presence of fewer than the normal number of digits.

Genes with this phenotype in their diseases (28):
- FBXW4 (F-box and WD repeat domain containing 4): Isolated split hand-split foot malformation (ORPHA:2440, very frequent)
- EPS15L1 (epidermal growth factor receptor pathway substrate 15 like 1): Isolated split hand-split foot malformation (ORPHA:2440, very frequent)
- WNT10B (Wnt family member 10B): Isolated split hand-split foot malformation (ORPHA:2440, very frequent)
- DLX6 (distal-less homeobox 6): Isolated split hand-split foot malformation (ORPHA:2440, very frequent)
- RAD21 (RAD21 cohesin complex component): Cornelia de Lange syndrome (ORPHA:199, occasional)
- HOXD13 (homeobox D13): brachydactyly-syndactyly syndrome (OMIM:610713)
- APC (APC regulator of Wnt signaling pathway): Cenani-Lenz syndrome (ORPHA:3258, very frequent)
- MBTPS2 (membrane bound transcription factor peptidase, site 2): Ichthyosis follicularis-alopecia-photophobia syndrome (ORPHA:2273, occasional)
- LRP4 (LDL receptor related protein 4): Cenani-Lenz syndrome (ORPHA:3258, very frequent)
- BRD4 (bromodomain containing 4): Cornelia de Lange syndrome (ORPHA:199, occasional)
- HDAC8 (histone deacetylase 8): Cornelia de Lange syndrome (ORPHA:199, occasional)
- WNT7A (Wnt family member 7A): Santos syndrome (OMIM:613005)
- SMC1A (structural maintenance of chromosomes 1A): Cornelia de Lange syndrome (ORPHA:199, occasional)
- NSDHL (NAD(P) dependent 3-beta-hydroxysteroid dehydrogenase NSDHL): CHILD syndrome (ORPHA:139, occasional)
- BTRC (beta-transducin repeat containing E3 ubiquitin protein ligase): Isolated split hand-split foot malformation (ORPHA:2440, very frequent)
- FAAP100 (FA core complex associated protein 100): Fanconi anemia complementation group X (OMIM:621258, 1/1)
- SEM1 (SEM1 26S proteasome subunit): Isolated split hand-split foot malformation (ORPHA:2440, very frequent)
- NIPBL (NIPBL cohesin loading factor): Cornelia de Lange syndrome (ORPHA:199, occasional); Cornelia de Lange syndrome 1 (OMIM:122470, 12/53)
- RIPK4 (receptor interacting serine/threonine kinase 4): Bartsocas-Papas syndrome 1 (OMIM:263650, 1/1)
- RECQL4 (RecQ like helicase 4): Baller-Gerold syndrome (OMIM:218600, 3/6)
- CYP26B1 (cytochrome P450 family 26 subfamily B member 1): lethal occipital encephalocele-skeletal dysplasia syndrome (OMIM:614416)
- SMC3 (structural maintenance of chromosomes 3): Cornelia de Lange syndrome (ORPHA:199, occasional)
- GLI3 (GLI family zinc finger 3): Pallister-Hall syndrome (ORPHA:672, occasional); Pallister-Hall syndrome (OMIM:146510, 3/21); Isolated tibial hemimelia (ORPHA:93322, occasional)
- TP63 (tumor protein p63): Limb-mammary syndrome (ORPHA:69085, occasional); EEC syndrome (ORPHA:1896, frequent); Isolated split hand-split foot malformation (ORPHA:2440, very frequent)
- H4C3 (H4 clustered histone 3): Tessadori-van Haaften neurodevelopmental syndrome 1 (OMIM:619758, 1/3)
- MAU2 (MAU2 sister chromatid cohesion factor): Cornelia de Lange syndrome (ORPHA:199, occasional)
- DLX5 (distal-less homeobox 5): Isolated split hand-split foot malformation (ORPHA:2440, very frequent)
- DONSON (DNA replication fork stabilization factor DONSON): microcephaly-micromelia syndrome (OMIM:251230)

Further genes annotated to more specific terms (5):
- DLL4 (delta like canonical Notch ligand 4)
- ERI1 (exoribonuclease 1)
- PORCN (porcupine O-acyltransferase)
- SF3B4 (splicing factor 3b subunit 4)
- SMOC1 (SPARC related modular calcium binding 1)

Identifier: HP:0012165
Parent terms: is a Abnormal digit morphology
Child terms with annotated genes: Foot oligodactyly (11)
